Organism: Homo sapiens
Source: Enrichr library HuBMAP ASCTplusB augmented 2022
Set type: marker genes of a cell type
Resource: https://hubmapconsortium.github.io/ccf-asct-reporter/

Genes (103):
- ACTC1 (actin alpha cardiac muscle 1)
- ADAMTS1 (ADAM metallopeptidase with thrombospondin type 1 motif 1)
- ADAMTSL1 (ADAMTS like 1)
- ADGRA2 (adhesion G protein-coupled receptor A2)
- ADGRL3 (adhesion G protein-coupled receptor L3)
- AFAP1L1 (actin filament associated protein 1 like 1)
- AFF2 (ALF transcription elongation factor 2)
- AFF3 (ALF transcription elongation factor 3)
- AMPH (amphiphysin)
- ANKS1B (ankyrin repeat and sterile alpha motif domain containing 1B)
- ARHGAP28 (Rho GTPase activating protein 28)
- ARMCX1 (armadillo repeat containing X-linked 1)
- ARSJ (arylsulfatase family member J)
- ATP8A2 (ATPase phospholipid transporting 8A2)
- CADM3 (cell adhesion molecule 3)
- CD200 (CD200 molecule)
- CDH11 (cadherin 11)
- CDH13 (cadherin 13)
- CHRM3 (cholinergic receptor muscarinic 3)
- CHST6 (carbohydrate sulfotransferase 6)
- CNTNAP2 (contactin associated protein 2)
- COL13A1 (collagen type XIII alpha 1 chain)
- COL5A3 (collagen type V alpha 3 chain)
- CSPG4 (chondroitin sulfate proteoglycan 4)
- CSRNP3 (cysteine and serine rich nuclear protein 3)
- CXCL12 (C-X-C motif chemokine ligand 12)
- DCLK1 (doublecortin like kinase 1)
- DNAH2 (dynein axonemal heavy chain 2)
- DNMT3A (DNA methyltransferase 3 alpha)
- DOCK10 (dedicator of cytokinesis 10)
- EDNRB (endothelin receptor type B)
- EFS (embryonal Fyn-associated substrate)
- EGFLAM (EGF like, fibronectin type III and laminin G domains)
- EMILIN2 (elastin microfibril interfacer 2)
- ESPNL (espin like)
- FABP3 (fatty acid binding protein 3)
- FBLN2 (fibulin 2)
- FRMPD4 (FERM and PDZ domain containing 4)
- GAS1 (growth arrest specific 1)
- GDF10 (growth differentiation factor 10)
- GFRA1 (GDNF family receptor alpha 1)
- GLI1 (GLI family zinc finger 1)
- GNA14 (G protein subunit alpha 14)
- GPM6B (glycoprotein M6B)
- GPRIN3 (GPRIN family member 3)
- GRIN2B (glutamate ionotropic receptor NMDA type subunit 2B)
- H3C11 (H3 clustered histone 11)
- H4C13 (H4 clustered histone 13)
- HEYL (hes related family bHLH transcription factor with YRPW motif like)
- HLA-DQB1 (major histocompatibility complex, class II, DQ beta 1)
- HTRA3 (HtrA serine peptidase 3)
- HUNK (hormonally up-regulated Neu-associated kinase)
- INPP5F (inositol polyphosphate-5-phosphatase F)
- IRAK3 (interleukin 1 receptor associated kinase 3)
- ISL1 (ISL LIM homeobox 1)
- ISLR2 (immunoglobulin superfamily containing leucine rich repeat 2)
- KCNMA1 (potassium calcium-activated channel subfamily M alpha 1)
- KDR (kinase insert domain receptor)
- KIT (KIT proto-oncogene, receptor tyrosine kinase)
- KLF17 (KLF transcription factor 17)
- LAMC3 (laminin subunit gamma 3)
- LAYN (layilin)
- LDB2 (LIM domain binding 2)
- LRRK2 (leucine rich repeat kinase 2)
- LZTS1 (leucine zipper tumor suppressor 1)
- MDGA2 (MAM domain containing glycosylphosphatidylinositol anchor 2)
- MFAP4 (microfibril associated protein 4)
- MYOZ3 (myozenin 3)
- NID2 (nidogen 2)
- NOVA1 (NOVA alternative splicing regulator 1)
- NRG3 (neuregulin 3)
- NRK (Nik related kinase)
- OLFML3 (olfactomedin like 3)
- PCDH18 (protocadherin 18)
- PDE1C (phosphodiesterase 1C)
- PID1 (phosphotyrosine interaction domain containing 1)
- PLD5 (phospholipase D family member 5)
- PRELP (proline and arginine rich end leucine rich repeat protein)
- PREX1 (phosphatidylinositol-3,4,5-trisphosphate dependent Rac exchange factor 1)
- PREX2 (phosphatidylinositol-3,4,5-trisphosphate dependent Rac exchange factor 2)
- PRUNE2 (prune homolog 2 with BCH domain)
- PTN (pleiotrophin)
- PURG (purine rich element binding protein G)
- RASL12 (RAS like family 12)
- RUNX1T1 (RUNX1 partner transcriptional co-repressor 1)
- SCUBE3 (signal peptide, CUB domain and EGF like domain containing 3)
- SERP2 (stress associated endoplasmic reticulum protein family member 2)
- SERTM1 (serine rich and transmembrane domain containing 1)
- SFRP1 (secreted frizzled related protein 1)
- SFRP2 (secreted frizzled related protein 2)
- SHISAL1 (shisa like 1)
- SLC7A3 (solute carrier family 7 member 3)
- SLCO5A1 (solute carrier organic anion transporter family member 5A1)
- SPINK9 (serine peptidase inhibitor Kazal type 9)
- SPSB4 (splA/ryanodine receptor domain and SOCS box containing 4)
- STC1 (stanniocalcin 1)
- STK32B (serine/threonine kinase 32B)
- TCF4 (transcription factor 4)
- THBS2 (thrombospondin 2)
- THY1 (Thy-1 cell surface antigen)
- TMEM26 (transmembrane protein 26)
- TNC (tenascin C)
- ZBTB8B (zinc finger and BTB domain containing 8B)

Set: Myofibroblast Cell Of bladder - Urinary Bladder
